Relations of Homo sapiens DNAJC22 in curated interaction databases, through Pathway Commons

DNAJC22 interacts with ADCY9 (BioGRID) [PMID 33957083]; CCDC47 (BioGRID) [PMID 33957083]; CISD2 (BioGRID) [PMID 33957083]; CKAP4 (BioGRID) [PMID 33957083]; CLCC1 (BioGRID) [PMID 33957083]; CMAS (BioGRID) [PMID 33957083]; ECH1 (BioGRID) [PMID 33957083]; EMC1 (BioGRID) [PMID 33957083]; EMC10 (BioGRID) [PMID 33957083]; EMC2 (BioGRID) [PMID 33957083]; EMC3 (BioGRID) [PMID 33957083]; EMC4 (BioGRID) [PMID 33957083]; EMC7 (BioGRID) [PMID 33957083]; EMD (BioGRID) [PMID 33957083]; ENSA (BioGRID) [PMID 33957083]; FOCAD (BioGRID) [PMID 33961781]; GRB2 (BioGRID) [PMID 33957083]; GTPBP4 (BioGRID) [PMID 33961781]; LARP7 (BioGRID) [PMID 33957083]; LYPD3 (BioGRID) [PMID 33961781]; MEOX2 (BioGRID) [PMID 32296183]; NSFL1C (BioGRID) [PMID 33957083]; PDIA3 (BioGRID) [PMID 33957083]; RANBP3 (BioGRID) [PMID 33957083]; RBMXL1 (BioGRID) [PMID 33961781].
DNAJC22 interacts with RPN1 (BioGRID) [PMID 33957083]; RRP36 (BioGRID) [PMID 33961781]; SDHA (BioGRID) [PMID 33957083]; SEC22B (BioGRID) [PMID 33957083]; STT3B (BioGRID) [PMID 33957083]; TMEM199 (BioGRID) [PMID 33957083]; TOR1AIP1 (BioGRID) [PMID 33957083]; TRIM13 (BioGRID) [PMID 33957083]; TXNL1 (BioGRID) [PMID 33957083]; UBXN4 (BioGRID) [PMID 33957083]; UNC13B (BioGRID) [PMID 33961781]; UTP11 (BioGRID) [PMID 33961781]; VCP (BioGRID) [PMID 33957083]; VRK2 (BioGRID) [PMID 33957083].